GO term: cyclin D2-CDK4 complex
Species: Rattus norvegicus
Database: Gene Ontology annotations
Description: A protein complex consisting of cyclin D2 and cyclin-dependent kinase 4 (CDK4). Cyclins are characterized by periodicity in protein abundance throughout the cell cycle. Cyclin-dependent kinases represent a family of serine/threonine protein kinases that become active upon binding to a cyclin regulatory partner.
Identifier: GO:0097129
Parent terms: is a cyclin-dependent protein kinase holoenzyme complex
Aspect: cellular component
Evidence codes: IEA electronic annotation; ISO sequence orthology

Genes annotated directly (3):
- Ccnd2 (cyclin D2): part of, ISO
- Cdk4 (cyclin-dependent kinase 4): part of, ISO
- Cdkn2d (cyclin dependent kinase inhibitor 2D): part of, IEA; ISO
